# MEIS2 (Meis homeobox 2)

Organism: Homo sapiens
Source: ChEA3 tissue library, brain
Content: genes co-expressed with the factor in samples of this tissue

Co-expressed genes (300):
PKNOX2, ANKRD30BL, RP1-130L23.1, YLPM1, RP11-216M21.1, KIF21B, SFPQ, ATXN3, FNBP1L, PBX1, AL596220.1, RP13-36G14.3, KRTAP5-1, KIDINS220, GPC2, GOLGA8A, ZNF445, CRACD, MAB21L2, AC006427.2, AFDN, LST1, DCC, PLXNA4, TNRC18P1,
CEP170, NOPCHAP1, TET2, ONECUT2, NREP, CRMP1, SCN3A, NCAM1, CTD-2146O16.1, SNX18P4, DPYSL3, ERP27, TIGD1, FAT4, CSPG4P12, TTC3, RP11-797H7.1, FSIP2, ROBO2, PCNT, DPYSL5, CCDC57, SZT2, MFAP1P1, XPR1,
SLC22A24, BACH2, SETBP1, SBF1P1, RP11-536C10.3, GRM7, RP11-146D12.6, RP11-327I22.3, MYEF2, HOXB3, NAV2, RBM33, SLC22A8, TRPS1, PRR9, NSD3, TRIO, TUBB2B, SCRT2, MTND6P6, RP11-118G23.4, STMN2, ST8SIA2, IGSF3, PNISR,
SBK1, KIAA1549, IMPDH1P11, USP17L7, RP11-185J20.2, WASH5P, DUSP4, USP17L24, USP17L25, USP17L26, NPIPB5, PTPRS, TEX101, CH17-431G21.1, MUC6, GOLGA8B, PDE10A, TTN, SMPD3, USP17L2, RBFOX2, MTUS2, ZNF471, ROBO1, CD24,
DCHS1, SRRM4, VANGL2, MAGED4, FAM241A, ZFHX3, SRGAP3, LRRK1, ASXL3, ADAM32, GRIP1, LRP8, PANK3, KYNU, DLG5, GPS2P2, MAP6, GOLGA2P7, XKR4, AUTS2, UBR5, INTU, TET3, ARL10, CHD2,
CHD3, RP11-452D2.2, SMG1, B4GALNT2, MN1, ZFTA, CLASP1, ANKRD36C, SESTD1, ZNF532, RBP1, USP17L11, DCX, KDM5B, XAF1, RPAP2, KDM6B, ODF2L, ONECUT1, FRK, MIPOL1, GOLGA6L5P, GDAP1L1, ZSCAN30, ZMIZ1,
PHF21B, THSD7A, ONECUT3, PTPRO, CACNG4, ZNF697, RP5-926E3.1, SETD5, ACOT11, TTC28, FBXO15, RP1-125I3.4, KLRD1, SOX5, SLCO5A1, DNAJC10, KMT2A, PCDHA4, SMLR1, FAM228B, GTF2I, AFAP1, ANKRD36, AC007875.2, CSMD2,
BDP1, CELSR3, BAZ2B, CACNA1H, RBM5, CCSER1, SLC4A8, ZNF609, RP11-434C1.5, FRMD4A, TAC4, ZNF638, KIAA1328, MAGED4B, HLA-V, ZNF462, SLC44A5, KAT6A, BLOC1S6, RP11-293B7.1, AC026369.1, TRIM67, DAPK1, CLN5, DISP3,
NEO1, ERVW-1, KMT2C, AP000769.1, TANC2, KDM1A, TUBB, RBM25, SPTLC3, PAX2, SPEN, RP1-161N10.1, UBR4, ARID1A, PLXNA1, AC079753.4, SRRM2, FLRT2, SMARCA4, HOXA3, SYN3, PRRC2C, INA, MBD5, PGAP1,
NBEA, AC017028.1, EBF3, WTIP, FOXG1, ADAMTS10, MAPK8, AL023806.1, CFAP69, MYLK3, PRRC2B, ZNF608, RIMKLB, CTNND1, ATP9B, PHIP, KMT2E, ADGRF1, CYB5R4, R3HDM1, IGF1R, VCAN, DNM1P51, SEMA6C, PLPPR1,
AP000438.4, DDX17, CCDC125, ZNF292, MEIS3, PLPPR3, C1QL4, CCDC30, ANKS1A, KALRN, TUBA1A, CYTH2, NR4A3, PLEKHA5, CH17-472G23.4, PCM1, PLXNA3, PCDHGB6, FGF13, ANKRD36B, CCDC144BP, P2RX3, UBN2, NSD2, CHD8,
LUC7L3, MYT1, SLC2A11, FNBP4, GSK3B, MAGI2, SLC6A5, RP11-749H20.3, DNAJB5, DBN1, TUBB3, ACVR2B, GADL1, RAI1, ZKSCAN1, ZBBX, NKAIN1, EP400, RP11-1212A22.1, IGLON5, CCDC14, RAPGEF6, KAT6B, USP17L22, LCOR
